Set: nucleic acid phosphodiester bond hydrolysis
Species: Homo sapiens
Database: Harmonizome dataset GO Biological Process Annotations 2015
Description: The nucleic acid metabolic process in which the phosphodiester bonds between nucleotides are cleaved by hydrolysis. (Gene Ontology, GO_0090305)
Link: http://amigo.geneontology.org/amigo/term/GO:0090305
Set type: biological process

Genes (215):
AEN, AGO1, AGO2, AGO3, AGO4, AIFM1, ALKBH1, ANG, APEX1, APEX2, APLF, APTX, ASTE1, AZGP1, BLM, BOP1, CASP3, CECR2, CLP1, CNOT1, CNOT2, CNOT6, CNOT6L, CNOT7, CNOT8,
CPSF1, CPSF2, CPSF3, CSTF1, CSTF2, CSTF3, CYCS, DBR1, DCLRE1A, DCLRE1B, DCLRE1C, DCP1B, DCP2, DDX1, DFFA, DFFB, DGCR8, DICER1, DIS3, DIS3L, DIS3L2, DNA2, DNASE1, DNASE1L1, DNASE1L2,
DNASE1L3, DNASE2, DNASE2B, DROSHA, DXO, ELAC1, ELAC2, EME1, EME2, ENDOD1, ENDOG, ENDOU, ENDOV, ENPP1, ENPP2, ENPP3, ERCC1, ERCC2, ERCC3, ERCC4, ERCC5, ERI1, ERI2, ERI3, ERN1,
ERN2, EXD1, EXD2, EXD3, EXO1, EXO5, EXOG, EXOSC10, EXOSC2, EXOSC3, EXOSC4, EXOSC5, EXOSC7, EXOSC9, FAN1, FANCM, FBH1, FEN1, FOXL2, G3BP1, GEN1, H1-0, HARBI1, HMGA2, HMGB1,
HMGB2, HORMAD1, ISG20, ISG20L2, KPNA1, KPNB1, LOC81691, MBD4, MEI4, MEIOB, MGME1, MOV10, MRE11, MRPL44, MUS81, N4BP2, NCBP1, NEIL1, NEIL2, NEIL3, NOCT, NOL9, NOP14, NTHL1, OGG1,
PAN2, PAN3, PARN, PCF11, PDE12, PELO, PGAP1, PLD6, PMS2, PNKP, PNPT1, PNRC2, POLD1, POLG, POP1, POP4, POP5, POP7, PPP1R8, PXDNL, RAD1, RAD50, RAD51C, RAD52, RAD9A,
RAG1, RBBP8, RCL1, REXO1, REXO2, REXO4, RIDA, RNASE1, RNASE11, RNASE2, RNASE3, RNASE4, RNASE6, RNASE7, RNASE8, RNASEH1, RNASEH2A, RNASEH2B, RNASEK, RNASEL, RNASET2, RPP21, RPP25, RPP30, RPP38,
RPP40, RPS21, RPS3, RPSA, SETMAR, SLX4, SMARCAD1, SMG6, SMUG1, SND1, SPO11, STRA8, TATDN1, TATDN2, TATDN3, TDP1, TDP2, TREX1, TREX2, TSEN15, TSEN2, TSEN34, TSN, TSNAX, TUT1,
UBE2N, UBE2V2, USB1, UTP20, WDR33, WRN, XPA, XRCC3, XRN1, XRN2, ZC3H12A, ZC3H12B, ZC3H12C, ZC3H12D, ZRANB3
